Organism: Homo sapiens
Source: DisGeNET, curated associations
Class: Sign or Symptom

Associated genes (49):
- ADM (adrenomedullin): score 0.30; CTD; 1 papers
- AKT1 (AKT serine/threonine kinase 1): score 0.30; CTD; 1 papers
- ALB (albumin): score 0.30; CTD; 1 papers
- AQP1 (aquaporin 1 (Colton blood group)): score 0.30; CTD; 1 papers
- AVP (arginine vasopressin): score 0.30; CTD; 2 papers
- BDKRB1 (bradykinin receptor B1): score 0.30; CTD; 1 papers
- BDKRB2 (bradykinin receptor B2): score 0.30; CTD; 1 papers
- CACNA2D1 (calcium voltage-gated channel auxiliary subunit alpha2delta 1): score 0.30; CTD; 1 papers
- CNR1 (cannabinoid receptor 1): score 0.30; CTD; 1 papers
- COMT (catechol-O-methyltransferase): score 0.30; CTD; 1 papers
- CRH (corticotropin releasing hormone): score 0.30; CTD; 1 papers
- CSF2 (colony stimulating factor 2): score 0.30; CTD; 1 papers
- CSF3 (colony stimulating factor 3): score 0.30; CTD; 3 papers
- DRD2 (dopamine receptor D2): score 0.30; CTD; 1 papers
- EDN1 (endothelin 1): score 0.30; CTD; 2 papers
- GCH1 (GTP cyclohydrolase 1): score 0.30; CTD; 1 papers
- GRIN1 (glutamate ionotropic receptor NMDA type subunit 1): score 0.30; CTD; 1 papers
- HCRT (hypocretin neuropeptide precursor): score 0.30; CTD; 1 papers
- HGF (hepatocyte growth factor): score 0.30; CTD; 1 papers
- NRG1 (neuregulin 1): score 0.30; CTD; 1 papers
- HOXD1 (homeobox D1): score 0.30; CTD; 1 papers
- HRH1 (histamine receptor H1): score 0.30; CTD; 2 papers
- HTR1A (5-hydroxytryptamine receptor 1A): score 0.30; CTD; 1 papers
- HTR7 (5-hydroxytryptamine receptor 7): score 0.30; CTD; 1 papers
- IFNA2 (interferon alpha 2): score 0.30; CTD; 1 papers
- IL1RN (interleukin 1 receptor antagonist): score 0.30; CTD; 1 papers
- IL2 (interleukin 2): score 0.30; CTD; 1 papers
- KNG1 (kininogen 1): score 0.30; CTD; 7 papers
- NPPA (natriuretic peptide A): score 0.30; CTD; 1 papers
- NPPB (natriuretic peptide B): score 0.30; CTD; 1 papers
- NPR1 (natriuretic peptide receptor 1): score 0.30; CTD; 1 papers
- NTSR1 (neurotensin receptor 1): score 0.30; CTD; 1 papers
- OPRK1 (opioid receptor kappa 1): score 0.30; CTD; 1 papers
- OXT (oxytocin/neurophysin I prepropeptide): score 0.30; CTD; 2 papers
- PDYN (prodynorphin): score 0.30; CTD; 2 papers
- PENK (proenkephalin): score 0.30; CTD; 1 papers
- PNOC (prepronociceptin): score 0.30; CTD; 1 papers
- POMC (proopiomelanocortin): score 0.30; CTD; 3 papers
- SLC9A1 (solute carrier family 9 member A1): score 0.30; CTD; 1 papers
- TAC1 (tachykinin precursor 1): score 0.30; CTD; 3 papers
- TNF (tumor necrosis factor): score 0.30; CTD; 2 papers
- TRH (thyrotropin releasing hormone): score 0.30; CTD; 1 papers
- VIP (vasoactive intestinal peptide): score 0.30; CTD; 1 papers
- TRPV1 (transient receptor potential cation channel subfamily V member 1): score 0.30; CTD; 4 papers
- TRPA1 (transient receptor potential cation channel subfamily A member 1): score 0.30; CTD; 1 papers
- HTR3B (5-hydroxytryptamine receptor 3B): score 0.30; CTD; 1 papers
- PROKR1 (prokineticin receptor 1): score 0.30; CTD; 1 papers
- PLCB1 (phospholipase C beta 1): score 0.30; CTD; 1 papers
- DISC1 (DISC1 scaffold protein): score 0.30; CTD; 1 papers

Disease: Radiating pain
UMLS: C0234254
